Organism: Homo sapiens
Source: ChEA3 tissue library, brain
Content: genes co-expressed with the factor in samples of this tissue

Co-expressed genes (300):
KLHL41, MYL1, MYH3, MYBPH, MYH8, SLC22A3, MYL11, TNNT3, COL1A2, SMYD1, CHRND, HOXA10, ACTN4P2, TNNI2, SAGE2P, MTCO3P8, DES, COL14A1, RP11-592P9.3, CAV3, ADGRA2, TNNC2, COL5A1, COL12A1, EMILIN1,
UTS2R, CHRNG, MYBPC2, RPL7P3, COL25A1, SULF2, VGLL2, LTBP4, ACTC1, NPR3, ECEL1, HOXA11, EDNRA, COL8A2, PRRX1, COL16A1, COL1A1, AGTR2, COL26A1, MYO18B, PRSS56, COL23A1, COL3A1, MYOG, FBLN2,
TNNI1, CACNA1S, TNNC1, NYNRIN, UQCRBP2, CKM, COL5A2, SCT, NEB, CTD-2566J3.2, ADAM20, FBLN1, HMCN1, HJV, MYOZ2, SFRP4, IL11RA, MXRA5, CDH11, DCHS1, MEOX2, IGFBP5, KLHL40, RP11-766F14.2, IFIT1P1,
MYL4, FBN3, TNNT1, HSPA12B, COL21A1, FKBP10, SEMA3F, MYF5, RAPSN, CASQ2, OR9N1P, SERPINH1, DCN, MEGF6, BARX1, PTK7, LOX, ISLR, ZNF733P, ARFGAP1, CD248, WIF1, RARG, TWIST2, KRT40,
OGN, PXDN, RRBP1, LAMA2, CACNA1G, MMP23A, NID1, BOC, OR7E28P, SVIL, CACNA1H, OSR2, ASB5, SCARF2, CXCL12, ADAMTS17, ACTA1, ASPN, OLFML2B, MYMK, FSTL1, TMEM100, FBN1, VCAN, MAB21L2,
CCT8L1P, TPM2, C1QTNF8, ADAMTS10, MFAP4, CNTFR, XPNPEP2, WFIKKN2, AC009238.8, ALX4, TTYH3, CUL7, ADAMTS2, IGSF3, SERTAD4, PFN1P8, FBN2, GBP1, EEF2, LTBP1, MARK2P17, RP11-746P2.6, SVEP1, PCOLCE, HAND2,
IGFBP4, COL6A2, IL17B, GREP1, KDELR2, ADAMTS7, OFD1P7Y, SIX2, PITX2, FGF4, P4HB, ZNF469, MEST, ITGA8, MAST2, ERRFI1, XPNPEP1, CDC42EP5, MDFI, KIF26B, STAC3, INPPL1, SPARC, CDKN1A, KCTD12,
CCL7, NFATC4, FLNC, MYH2, TWIST1, RTL3, SLC39A7, DDR2, ITGA11, LOXL2, SGCA, BNIP3P42, TBX15, FNDC1, RYR1, HOXD9, SRL, TMEM26, GLT8D2, ADCYAP1, FAT4, SORCS2, SEC24D, SEC61A1, DMPK,
HSPG2, CREB3L3, RP11-495P10.9, AP000857.2, NID2, SND1, MMP13, PRSS12, PLXNB2, OFD1P4Y, STIMATE, SUMO2P8, C7, ZMIZ1, MME, POTED, EMILIN3, MAB21L1, AC009336.19, NOTCH3, P3H3, FGFR1, ABL1, IL1R1, RCN3,
CAPN6, TNRC18, EFCAB8, GANAB, P4HA3, ROR2, KANK4, S1PR3, PTGER2, CYP3A7-CYP3A51P, UNC45B, TBC1D2B, XIRP1, SMAD3, TGFBR3, PRKCSH, KIRREL1, UCN3, DACT1, ADAMTS15, MRPS35P3, NNMT, PDGFRB, RP11-46I8.4, MRC2,
ASAP3, CLCN5, MYH7, LRP1, ZNF703, TGFB2, P4HA1, SOSTDC1, COL6A1, EFEMP2, KB-1572G7.5, HDLBP, WWTR1, P3H1, CHD3, TGFB3, SLC44A2, FMOD, KANK2, CRACD, HOXC10, P4HA2, SF3A2, SEC16A, SEMA6C,
PDLIM7, MYBPC1, GAS1, H6PD, LAMB1, CHSY1, CNOT12, RP11-438E8.2, SFRP2, SIX1, ANOS1, NGFR, SCARA5, CPXM1, KIF26A, GOLGA2P7, AP000563.2, SGCD, POLR2A, RFLNA, EHBP1L1, COL6A3, CTB-60B18.23, PLOD1, PYCR1

Transcription factor: MYOD1 (myogenic differentiation 1)
